ZNF530
Homo sapiens, Harmonizome dataset JASPAR Predicted Human Transcription Factor Targets 2025

Link: https://ncbi.nlm.nih.gov/gene/348327
Set type: transcription factor
Association: target gene-transcription factor associations predicted using known transcription factor binding site motifs
Measurement: association by computational motif search

Genes (2500):
IGLON5, PPP2R5C, TESMIN, SERPINF2, MAP3K15, BAIAP2L1, TSPYL2, SYCE3, ENPP6, PLXNB2, LMBR1, PTPRH, RNFT2, SPRING1, ARRDC1, SMURF1, LINC02893, PPAN-P2RY11, RAB22A, IQUB, H4C15, GRIK5, PHF7, ZNF395, ANO7,
ULK1, HAPLN4, NPRL3, DKKL1, CDH24, UCMA, SIGLEC15, LHFPL3, CAPZB, CD99, CACNG4, MRPL23, CARD19, KCNQ2, RIBC2, SMC1B, PRCD, WDR45B, LEPROT, MSRB2, GSDMD, SHISA7, KCNQ1, SPAM1, NOVA1,
ZNF512B, AGRN, ARHGEF1, TUT4, ZBTB7B, CAMK2N1, PEMT, ARID3C, BMP1, KCNJ10, PRICKLE4, PLPP2, GOLGA6L10, DNAJC5, LDB2, TERT, JPH4, SLCO2B1, SLC39A13-AS1, MEIS3, TMEM164, PABIR2, CAMK2G, PRKD2, SMIM24,
ZNF574, MARCHF4, PRTFDC1, PIWIL1, KIFC2, CCDC188, BCL11A, ALPL, CADM4, AFMID, VPS37C, FOXF2, ACTC1, DNMT3L, GAL3ST3, ASMTL, TVP23C-CDRT4, UBE2L5, KLK6, MAP1S, LRP5, ST6GALNAC4, CSNK2A2, CTCFL, NPPC,
HIPK2, H3C7, B3GNT8, TK1, NPHP3, NME8, GRTP1, ZFP28, LIN28A, PRKCA, ETF1, SH3KBP1, YPEL4, CRHR1, ZBTB44, EOLA2, UBAC1, TFPI, DPF1, HID1, IRX5, ZNF579, GAREM2, TTLL9, DUSP15,
KCNK15, KCNH8, CPTP, HSDL1, DNAAF1, CPNE5, ZNF541, LRRC4B, ZNFX1, SLC8A2, KRI1, NOVA2, NECTIN2, NCCRP1, EOGT, MYO1E, GOLGA8G, LDOC1, PDLIM7, PPP1R16A, VGF, GLS2, TMEM208, ERBB3, GCGR,
ELOVL1, AMMECR1L, ZC3H4, GDNF, HOXD13, RNF103, ZBTB5, PRAME, NETO1, CTNNBIP1, MLXIPL, STRN3, TRAPPC9, CCNI, ZSCAN18, CCDC92B, UAP1L1, SRMS, INTS11, NPY4R2, SCO2, TXN2, COL20A1, GRID1, NANOS2,
MAGI1, BACE1, FBN3, GOLGA6L2, SMAD2, SURF1, NR1D2, EZR, H3C13, CELF6, REV3L, PHF21A, CHKA, LRIG1, SND1, PDE9A, FOXH1, IGF2BP2, STK24, SPINK2, AURKAIP1, ZNF827, CD177, PKDCC, SH3PXD2A,
IDNK, R3HDM4, CDKN1C, SALL3, GOLGA6L7, AAMP, FA2H, HIF3A, RAD21, ZNF319, DIRAS1, GOLGA6L1, LGALS7B, CABP7, NEFM, APCDD1, PEX10, MAMSTR, PAXIP1, ERAS, PPP2R3B, RFX4, EMP3, TNFRSF13C, DYNLL1,
EGFL7, PLCD3, GAPDH, ZFPM1, SCN5A, PRSS22, LRRC37A3, FAM131B, KCND1, PEPD, KREMEN2, HLA-DMA, MMS19, PIANP, XYLT1, GAB4, POLR1D, ANO1, FXYD7, MGAT4B, CUL7, CCDC110, SYT2, PHOX2A, CLMN,
GPRIN1, TGFB1, PLD5, FOXC1, TSC22D1, UNC119, LTBP3, PAQR5, KANK2, RORA, CARD11, ALOX12B, USP32, PODNL1, SLC45A4, PBX2, MPZ, QTGAL, CRB2, UBL4A, PAWR, CSAD, SLURP2, PDZD4, TRPM5,
ZFR, SLC66A3, UPP2, TARS3, SPATA31A3, PARD3, COLEC11, FBXO41, CDHR5, SLC16A3, GALP, FOXE3, SLC16A11, CLDN19, STX16, FZD7, POU4F2, NDUFA7, TBC1D10A, PURG, WRN, YPEL5, JAZF1, GOLGA8R, GOLGA8O,
TRIM62, SLC22A31, DMRTC2, LRRC38, ARSD, CFAP43, SPATA6, TBC1D10B, CNRIP1, ATXN2, GSDME, CERS1, ARHGEF17, NXN, ZNF641, SLIT3, FAM131C, SPPL2A, AP5B1, NUTF2, RIMS4, GPSM1, COMMD3-BMI1, POU2F1, ETV7,
MPPED2, ZNF384, WWC3, RASIP1, SAE1, GOLGA6L6, TMEM255B, SMIM29, PDE8B, ARPIN-AP3S2, CIMAP1A, HSF4, UBA3, SLC2A4RG, EIF3G, CALN1, NAAA, NPHS1, GALNT15, ACVR1, FBXO2, EFS, ASAP1, CMTM4, CLCF1,
FEZF2, ZMIZ1, B4GALT5, MLST8, POU3F2, MKRN1, THUMPD2, PLPPR3, ELFN1, ACBD4, S100A9, BEAN1, SSH2, RBPMS2, ANKRD17, UCP3, CORO1B, SLC5A3, CFAP99, GATA2, FAM3B, KCNH6, PPP1R12C, ARHGAP10, HNRNPC,
DLGAP3, PRRX2, MINK1, GJD2, COXFA4L2, ARHGEF5, CMBL, XKR6, STPG4, PLEKHM1, NLRP3, PDE5A, GOLGA6A, ANKH, CACNB4, KAT2B, LINC02762, MMP24OS, ENO2, SHANK1, EVA1B, BEND5, PHKA2, PTPRE, TOP1MT,
GOLGA8K, SNX6, ZBTB24, ST3GAL2, PAH, PSIP1, IFNL3, TAF4, CAMK1D, RHBDL3, MLLT1, SGPP2, LRBA, PRAM1, JAG1, GOLGA6L24, SLC2A1, ZFP41, ERN1, FOXI1, RNF208, TRIM24, SF1, PSCA, ACD,
PIGW, FNTA, HPN, POLR2H, SEC14L2, DECR2, COX8C, PFN1, CCDC112, SLC25A29, HIP1R, TWSG1, CRIM1, MMP28, C1QTNF5, BRAT1, CMTR2, TRAF6, RAG1, XPO5, UBTD1, RCOR1, GPR137B, MIDN, RREB1,
FAM50A, KCNIP3, FBXO11, ICOSLG, LIN9, KLHL25, KRTAP2-3, TMED8, SAMD15, TIMP2, USP34, KRTAP2-2, RRBP1, NCOA2, REM2, CACNA1H, ZNF616, ZFYVE28, ABCB9, PLK3, CD8A, TEAD3, PJA1, MUSK, CD248,
SH3GLB2, CHRDL2, CYP26B1, TULP3, MAPK12, TIAL1, SLC12A7, INSYN1, LTBR, NADSYN1, PXDN, ZNF865, SLC38A5, CNOT6, INPP5F, GOLGA2, SCX, BACE2, TMEM150C, ELOVL7, DENR, TIGD3, MACF1, GEMIN4, MAGED4B,
NHSL1, CISH, SLC6A1, CACNA2D1, GPR101, VEGFC, GRIFIN, EBPL, IDH2, PNKD, ARSA, CUEDC1, ERGIC1, AK1, ETNK2, AIF1L, TNFSF9, PSME2, TREX2, GATAD2B, ATP6V1B1, DSC3, EML3, STIMATE, MINDY4,
EPS8L2, TRERF1, MED13L, PIP4P2, OAZ2, ATP13A2, ZNRF3, AGAP1, CORIN, KIF13B, POU6F1, ELF4, PNMA3, SRRM4, BCORL1, ASCL1, CRMP1, ATP6V0C, SERPINE1, REPS2, SYP, TMEM221, AKT3, NRAS, GPNMB,
CRYZ, TYW3, HRURF, CDHR3, RINL, GDPD5, ERLN, PAPPA, PTPN14, NSMF, SH3BP2, NKPD1, MPP3, BRAF, MED14, CCDC42, LMNA, ANKRD62, SPAG9, IL17RA, AXIN1, NDRG3, SUMO2, TMEM240, LZTS1,
LY6G6F, POLH, FLYWCH2, PPP1R18, CFAP418, UBR5, ANK1, HDAC5, ANKRD35, RTL6, FBXO39, FBXW7, TMEM121B, IFI27L2, LIN7A, CAMK1, NACAD, MAP4K5, TRIM17, GFPT2, EVC, FBXW11, PILRB, HNRNPA0, LMAN1,
SBNO2, TENT5B, PCDH10, PDGFA, TTC7B, NR6A1, PGRMC1, BACH2, TTL, TTF2, PYGM, DOC2B, CHML, FAM81A, RAB1A, TRABD2B, RGS12, NCOA1, XPO6, SRRM3, GINS1, PTPRA, FOXM1, ABHD12, SENP7,
GABBR1, TAGLN2, CDC42BPB, MN1, ZFTA, S100A4, HOMER3, STUB1, SEC14L5, MRPL11, WASL, KLK1, USH1G, B4GALT1, KLF4, APPBP2, REV1, LHX4, EGLN1, NR1H2, COL22A1, TMEM50B, FASN, ERG, PDLIM4,
B3GAT1, PIGF, SGSH, APLN, ZSWIM9, ING3, GABRD, PRDM16, ACAP2, JAKMIP1, CANT1, ZFP36L2, DLX1, KLK12, GIT2, ENAH, SULT1C4, AMER1, HP1BP3, CNFN, ACOXL, SRCIN1, SLC4A7, TFAP4, ZNF696,
MAST3, PTMS, FBXL15, MYCBP2, HOXD10, SHKBP1, MYL11, WDFY1, ADAMTS3, MBOAT2, SLC49A3, PDCD1, HES3, WIF1, LYPD4, CHPF, FLII, FAM25G, LRP12, DVL1, ZNF7, TP53I11, ZNF665, PRR18, HS2ST1,
CASKIN1, GOLGA6L26, IRX1, CYB5R1, GSDMA, LRP6, XAGE1A, SLC24A4, ZCCHC14, TMEM134, CXCR4, XRCC1, ZNF48, GNA13, SAMD14, PFKL, FAM78B, TASOR, NOC2L, FAM47E-STBD1, RRP9, TSPAN32, WEE2, RPL39L, DENND11,
ANKRD33B, PTPN9, TMEM132C, MLLT6, TMDD1, NEK1, VENTX, HSPA4L, SRGAP2B, GRIP2, NUPR1, RGMA, KCTD1, DPEP3, EPHA1, BRMS1L, PKMYT1, TYROBP, VEZF1, GIGYF1, CRKL, DNER, ADCK5, PRSS3, TMEM276,
ZNF677, BRD10, PPDPF, LCN2, DNAJA4, RCOR2, DISP3, NIFK, C1QC, KLK8, TIMM17A, HCN4, ATP8A1, CALB1, ALKAL1, PLEKHA7, IGSF21, CIB2, ZBTB4, SLC6A8, LRIT1, TMEM47, PRKCSH, C2CD4C, RPS6KA1,
TNNI3, MRPL20, TNIK, ZNF705B, S100A13, CCNO, SNX22, KIRREL1, PDE2A, TRAPPC3, ATP5PF, FJX1, ARHGEF16, NFYA, SQSTM1, EFCAB6, PGAP2, GSKIP, S100A3, NID1, GMIP, RAB6A, PDGFB, CARM1, ALX3,
VAMP7, ATP2A1, DLL4, DRD2, FOXK1, UACA, PTGES2, SKAP1, MAX, DPP4, UBE2W, POGZ, CLASP1, DNAAF3, TSHZ3, SOCS3, SERTAD4, NLRP4, HNRNPF, KIAA1549, H2AX, HNRNPL, CCKBR, AFG3L2, SLC39A1,
NCOA4, MYO1G, PANX2, PAQR9, NECTIN4, KRT8, TUBB3, NIPAL4, RIIAD1, SUMO1, LAPTM5, SSTR4, MAPKAPK3, HR, ADAMTS2, PKN1, POLRMT, RPL15, PPFIA4, PPM1H, IFNGR2, KRTAP5-11, MTX1, TMEM151B, TMEM163,
STIMATE-MUSTN1, BRD1, FRMD1, ARHGEF19, USP27X, MTUS2, DOCK6, CLCN2, BARHL1, SIK2, AGO2, CENPT, ITPKC, INAFM1, TMED5, RFWD3, UNC5C, FLT3, EIF4G3, ZBTB7A, SLC25A34, INHBB, DACH2, SYNPO, CTBS,
CAMTA1, CREBBP, ZNF414, PPP2R5E, MRPS34, CYP46A1, ALOX5, KCNB2, HOXD3, ZNF511-PRAP1, LLGL1, HEBP1, TPM2, LENEP, DENND4C, AP2A2, RIMS3, LCNL1, SACK1F, BCCIP, BSX, KIF5C, ZBTB21, GJC2, GLIPR2,
SOX5, EIF4G2, UBE2R2, RIPK2, ABTB1, ENTREP3, TCAP, MGAT5B, GRIN2B, APMAP, VAMP2, ALDH6A1, ATP2B4, GAP43, PCDH12, KIF9, TUBB, ORAI3, THSD7A, TP53INP1, TINAGL1, GRM2, GRK5, IRAK1, ERBB4,
BARD1, C1R, CHSY3, NPDC1, B3GNT7, RBM38, REEP6, LRRC73, CSMD1, PCYT2, BEND7, NR4A2, CUL3, PCDH7, LRIF1, TOX2, SKIDA1, LRRC24, RFLNA, MTMR9, MEST, ITM2C, KLHL17, HOXC9, RND2,
PAX1, PDE4C, C1QL4, ZNF888, GNG8, MAGED4, ABHD11, NXPH4, CLTRN, ZNF618, ATXN7L1, SLC25A23, UXT, GABRA3, CT45A8, TMA16, SESTD1, STK4, STRC, CDK17, P2RX1, PABIR3, DIP2C, CIBAR2, SBNO1,
USP39, SFTPA2, ICA1, RNF213, MAP2K2, CNTNAP1, SATB1, SYNGR1, BOLA2B, VWA8, PPIE, TEX9, DRAP1, SLC22A17, KCNT2, DENND1B, MRPS6, N4BP2L1, RPS28, STRN, RASGEF1A, TYR, FAM90A1, ALPK3, SEPTIN10,
DCAF12, CASK, RFX3, GOT2, FOXN1, LRRC32, STAT5A, R3HDM2, SSTR3, LUZP4, EMP2, EFNA3, CARS2, SCN11A, GAST, CLYBL, KIF26A, WSB2, GRB14, CHRND, EML2, EPHB4, NOTCH3, FCHSD2, SYNJ1,
RAB6B, CYB5R3, PLSCR4, ARRB2, BHLHE40, ADAMTS7, LEFTY2, TG, FNIP1, KIAA1755, EIF3A, CPLX1, RICTOR, NAT16, CHD1, TPGS1, SYNE3, LARGE1, GPR139, EPN3, SUSD3, GLUL, GAS6, HS3ST5, NUP98,
USHBP1, BCL11B, MAP2K3, PRR29, CPT1B, EBAG9, SLC38A1, KCTD15, ZKSCAN2, HPCAL4, SVEP1, NR3C2, FBXL18, SLC43A1, RBMXL1, KYAT3, CADPS, BHLHA15, CLIP2, BTG1, CLSTN1, VSIG10L, UBE3A, USP9X, CBX7,
ZNF652, ILF3, FOXO4, FZD2, DNMT3B, ERFE, CPSF4L, GNA14, STOM, ZC3HAV1L, EFNB3, PTGFRN, CBLN3, ACTG1, PYGO2, NANOS3, TMEM143, OGDHL, LACTB, PASD1, STK39, SCD5, SZRD1, SOAT2, NXT2,
PHYHIP, MAP4, NKX6-2, RBL1, DUSP2, MYRF, PLCE1, IRX2, ZNF488, TEKT4, CACNA1B, ODAD1, NKX2-8, SPEGNB, ALG1L2, NKD2, SKIL, PPP6R1, SMARCA1, SELENOO, ZC3H12C, FAM228B, KLF3, FBRS, LMNB2,
POFUT1, PLAGL2, SPATA1, EGR3, USP25, DMTN, PLAAT5, UST, SCGB1C2, PHRF1, KCNJ8, MPO, CD276, DENND3, MYO5C, ATL3, BRD7, RAB11FIP4, PIK3R3, KCNH3, AGFG2, PABPC4, GATA5, ERP44, POLR2I,
DOCK2, SLC6A4, KCNE5, TMBIM6, SLC13A5, SOS1, SEMA5A, PPIB, NSDHL, MOGAT2, CTU1, XPNPEP2, DPP8, NPTN, PPP3R2, SH3PXD2B, AVPR1B, LIF, CERK, TENM3, THAP12, SLC25A47, PRDM15, MOSPD1, KATNB1,
CHEK2, NCOR2, TMEM9B, FUOM, ZDHHC14, SLC16A2, SLC12A8, ACRBP, TVP23A, GHSR, PCSK4, EAPP, LIN52, SOX11, FEM1C, IGLL5, AGXT, KLF16, B4GALNT3, SMIM10L2B, DOK7, CTDSP2, SPEM1, CNIH3, POU2AF3,
GTF2IRD2B, KMT2D, NALCN, PTGER3, KDELR1, ATP8B3, TSTD1, MDGA2, LPIN2, URB1, CGB7, GAS7, SCAF1, OTOP3, PLA2G2E, MZT2A, WDR86, SUSD2, RAB21, MCF2L, MAGEC1, GABBR2, MYT1, CSAG3, DHDDS,
ZMYND19, ARFRP1, RNASEH1, TKT, MYPOP, MRTFA, SLC41A2, LRRTM1, SCMH1, MSI1, CHRM1, MEX3A, TAOK2, LCN9, MPP2, TFRC, RHOG, DEFB124, SLC41A1, RSPH1, RASAL1, ARHGAP12, FBXO24, LRCH4, LMCD1,
ZNF841, VAT1, SLC30A4, SCNN1G, DHX34, LY6H, ZNF611, MAF, UBE2Z, TRPC3, TTC6, PIGU, GRHL1, LPCAT3, LGALS4, RGS11, KCTD13, RABAC1, GFI1, H2AC11, CELSR2, SLC12A9, KHDRBS3, RGS9BP, ENPP1,
VSTM2L, NAT8, PARP10, GNPNAT1, PITRM1, RNF145, NCAPG, R3HDML, SLC15A4, QARS1, CIART, TNFRSF12A, CEMP1, EPS15L1, IDH3A, ZNF836, ZNF816, TNFRSF10B, MSTO1, PDZD7, COPS2, GALK2, MOCS1, BIN1, ARL17B,
SETD3, RRP36, POC1B-GALNT4, EEIG1, SLC52A2, CDK18, CD163L1, SPAST, POLR2A, APBB1, POLK, RRAGD, BNIP3, CFP, HAS2, FMOD, TBC1D5, ZNF160, FOXRED2, CYS1, GPR162, DENND5B, PRTG, FAM221B, GRM6,
PITPNM3, HMX1, SNX25, ADNP, KCNIP4, SDCBP2, DDX59, SOWAHC, RWDD3, RFNG, STAU1, RANBP9, ZSWIM4, UBASH3B, KCNAB3, NAPB, PREX1, EFNA5, TMTC2, LRP10, CTBP1, KLKB1, SMPD1, NGFR, UNC13D,
SENP3, ACADVL, PELI1, ITGA8, ANKRD10, NLGN1, CPVL, SPRN, TMCC1, CCNK, ZFHX3, TMEM119, CLIP3, ZNF792, EFNA1, RNF130, LMO1, FREY1, CDK4, TGIF2-RAB5IF, ST8SIA2, GDF6, HIBADH, H1-10, NKX2-2,
KRT7, SAMD1, ENOX1, DNASE1, SLX4, KCNQ4, NTF4, TPPP, U2SURP, TESK2, EHMT2, WASHC5, RTL4, GRIN2C, DBN1, RGL2, JMJD1C, XYLB, ZNF57, CLCNKA, ERC2, WNK4, CAPN11, NAPG, AKIRIN2,
CELF3, SMTNL1, ZBTB12, IFNLR1, ASTN1, LDLRAD3, FBXO42, NECAB3, CENPM, SMIM45, ZNF174, NKX1-1, ZIC5, PIP4K2B, BEGAIN, CSTB, SIGLEC1, CILP, DRC10, UPF2, FAF2, LY6G5B, SLC25A37, LMNTD2, KDM6B,
ARHGAP8, AJAP1, SYNGR4, PLCXD1, CPEB1, GAB2, CTTNBP2NL, MFSD6L, ZNF236, HOXA5, WDFY3, SLC18A3, DYRK1B, KCNK12, HSD17B4, MUC12, APOA2, AGPAT2, COX17, SOCS4, NRG2, OSGIN1, YWHAZ, LAG3, ADRB1,
COLEC12, PRR35, ABHD17A, TRIM35, PTK2B, AXL, CLN3, MXRA5, PARP9, CAPN15, OGFR, TPRG1L, TOR1AIP2, RBPMS, HTR1F, TPTE, KRTAP10-5, HPCA, CALR, KMT2C, UBTD2, DLGAP4, DMRTC1, COL2A1, WDR47,
HEATR6, EEF2KMT, OSER1, BCL2, CLBA1, TTYH2, DDRGK1, HSDL2, SOX10, AP3B2, FAM167B, PPARD, LCAT, ARMCX4, NPY1R, SACK1G, GSC2, NUP43, CLIP1, DLST, FGD1, CAMK2N2, FAM236B, SEMA3F, GPR83,
LDHD, RARG, AQP5, SYDE1, PLEKHF1, SPA17, FSIP2, CENPE, ATF7, GP1BA, MOXD1, TMEM259, HMCN2, ESYT3, IGF2BP3, PAIP2B, KCTD11, LNX1, PRKAG3, NDST2, DCAF12L1, TBXA2R, CETN2, PNMA6A, ILKAP,
MAPK8IP1, LRATD2, LYSMD4, OAS2, SIX5, CUTA, SMPD3, IGSF9B, VAV1, UTP18, TMEM88, BBLN, ZNF609, MARCKSL1, MTHFR, PARP3, ITGA2, AKAP10, SNTG2, PTGR1, HMG20A, ARHGEF35, ENC1, SLC33A2, DENND10,
SPANXA2, PUS1, METTL26, GVQW3, BMP8B, FSCN2, CAVIN1, PARVA, TBCB, ATP5PD, MYO5B, FUT2, DCTN3, MAP3K21, RCAN3, CHRM4, SOWAHD, S1PR4, EGR2, BUD13, DNAH17, HSD11B1L, SLC17A8, WNK3, SEPTIN3,
CRAT, APBB2, HCK, S1PR5, RAI2, PGPEP1, MLEC, DGKA, GBGT1, PLTP, FBXL4, CIRBP, UTF1, KANSL1, GRIN2D, EXOC7, MCOLN1, ACAP1, FADS2, BCAR1, CCDC154, TMEM161B, C1GALT1C1, COL27A1, ATG2B,
JAG2, PRR3, CTF1, SARAF, RABL6, NPAS2, GJD3, METRN, GPR68, ZNF503, PUS7, MAGEA2, KIAA0930, SNAI3, INS-IGF2, INS, LIM2, GNAQ, CCBE1, NELL1, DES, PTTG1IP, UROS, PCBD2, ZDHHC21,
PAQR3, TPTE2, SLC2A10, GSG1L, PIP5K1C, PTPRU, TRNP1, TAF9B, RBP1, CTAG1A, DOCK3, EPB41L3, XYLT2, TBKBP1, FCHSD1, GATA1, GTF3C2, ARL2, HOMER1, RDH10, WNT6, GCLM, MGAT4D, POTEB3, STAC2,
MAP7, SRSF7, SLC25A21, SAMD12, CLEC11A, MAP3K7, ZFP36L1, ETHE1, TRIM37, MYBPH, HOXA3, CDIP1, EFHC2, KIF20B, NUP153, TTYH3, ENTPD3, CAMKMT, PREPL, KDELR2, ITGA3, SLC38A10, MAGEL2, KANK1, TMEM131,
NCS1, SEMA4A, TACR1, PLPP1, AHDC1, SV2B, DDTL, MYDGF, NEDD4, FXR2, ZNF432, LPCAT1, H2AC19, CELSR1, SMC6, SHOX, THSD8, EOLA1, PRR5, C2CD2, GCHFR, SPMAP2L, FOXA1, TMEM95, DBNDD2,
BAZ2A, DCTD, MMD, MSX1, EYA3, PLXNC1, PRR23A, PRR20E, PLA2G12A, TPM1, TBL1Y, FAM86B1, LY75-CD302, SBF1, LACRT, TMEM40, TMEM131L, MYLK, MAP3K2, MTCL1, GNB3, DESI2, OGFOD1, KDSR, PIK3R1,
USH1C, ZNF296, SPTBN5, TYRO3, ACTL6B, GGA3, AGTPBP1, ASB10, GRAMD1B, PHF21B, TUB, MFGE8, EHD4, HSPA1B, ODAD2, MTCH2, SNRPD3, GUCD1, GSTT2B, KLF13, INPP5E, HNRNPDL, NHP2, TMC8, ERI3,
NRP1, SYT6, RNF135, ASIC1, FBXL16, PTPRJ, MPL, SLCO5A1, XPO1, SCT, STX5, TNNI2, C2CD5, RPS6KL1, SYTL4, PHOSPHO1, SPMIP1, AMH, BRINP1, RHOC, ANKRD13D, CYP2W1, FAM124A, PRDX3, FAM43B,
RNF5, SLC35E4, CD27, INO80, SEMA5B, OMP, SHANK2, CEBPB, GATAD2A, GIPC1, ERAP1, SMIM22, SEPTIN12, DERA, CDC50A, ALK, MICU1, REXO2, FAXC, PON3, KIF3C, PABPC1L, WDR48, ZNF148, GLI1,
MRPS7, SPMIP4, ARID5A, FGF20, GPN3, APOC2, PRPH2, DGKK, WWC2, SEZ6L2, KRT86, SERTAD2, ANKRD9, HAPLN3, IL23A, SYK, TSPAN14, FAM131A, ARHGEF25, RIC1, SETMAR, TATDN1, SLTM, TOMM40, SLC9A7,
COG1, MINDY3, TMCC2, TRPC5, SAMD11, OTOP1, RNF44, TRAK1, DHCR7, ITGB3, AK8, VDAC2, KDM2A, PEDS1, MECOM, SLC37A4, CD151, MMAB, CRABP2, NTRK3, IGF2BP1, LMTK1, MMGT1, CCER2, XKR7,
FUNDC1, PCDHGA5, PRNP, SYCN, SMNDC1, BSCL2, BRIP1, ZCCHC10, SFSWAP, HCRTR1, HPSE, SLC39A4, FZD9, RAB11FIP2, KISS1R, COL6A6, AP2A1, RTN4RL2, BCL3, SMARCC2, RARRES1, CHORDC1, EN1, AMPH, VAX2,
DOCK5, ZBTB25, OPN1LW, MMP11, PLEC, REL, POU4F1, MYOM3, PRM2, EDEM2, NRDE2, CTSG, MAP3K10, AHCTF1, NCKAP5L, ATP5MC3, GTF2A1, SDC3, P3H4, ELOF1, CBX4, MVD, HSPA8, PYGO1, CCSAP,
IRF2BP2, NXPH3, ATP8B1, KIRREL2, SLC9A5, CCM2, HADHA, TRMT1L, ZNF362, AP1S2, PKIB, SERINC1, KCNJ12, OSBP, ATP9B, PLD2, ZNF555, HNF1B, FAM110A, RAB13, IRAG1, PDXK, TRIM21, SCTR, GREB1,
NINL, TMEM120A, GREB1L, P3H2, MRPL41, TPCN1, KEAP1, TNF, SAP25, SIPA1L1, HMBOX1, INTS9, FLRT1, KCNG4, SHANK3, PEX3, PRDM11, KLHDC1, METAP1, FOXD4, ABCC8, SP3, NTNG2, TAL1, CSPG4,
MAP4K2, FKBP8, SLITRK3, TBX1, IRS1, RYK, KANK4, SYT15B, ADGRA2, P4HA1, TMEM31, RHOV, MOGAT3, POLGARF, DYRK2, LGI2, SYPL1, LRFN1, TIRAP, KLK13, TRAF3, LRTM2, MCRIP2, EXOSC6, PIPOX,
ADAMTS5, SRD5A2, EPS15, ZNF439, LMAN1L, PAX3, FGF8, ACER2, PANK2, LRMDA, NAV1, KRTAP10-6, PLAA, SCN1B, TRAP1, PEAK1, PLEKHH3, PSD2, FAM236C, ZNRF1, NUDT16L1, USP37, SECISBP2L, STX17, MBD6,
TMEM200B, MAPKAP1, ACSL6, CDAN1, DDOST, CPAMD8, CCNYL1, RAP1GAP, NUTM2E, KDM5B, WFS1, PIERCE1, CRHR2, RETREG2, CDON, STARD3, LY6G6C, MFSD2A, AGAP3, IL36RN, SUGP2, INSRR, EVI5L, TH, OPCML,
INKA2, KIF26B, IQGAP1, ABLIM2, PSTPIP2, PRR14L, ARHGAP23, TRPT1, SAMD10, HRK, ARAP3, PAQR6, DERL3, ANLN, AUTS2, MAP10, NAB2, MCL1, ADRA1D, SLC29A2, SULT1A1, FRYL, KCNN4, SCGB3A1, KDM7A,
GREP1, RRAS, FZD5, BIRC7, ALKBH5, RASA3, HIVEP3, ZBTB43, PDZD2, MYL6, KPNA3, EXOC3L4, MESP1, LNX2, SIM2, CCNE1, GPC4, PIP4K2A, BSG, TRIB2, GALNT18, BUD23, MAP4K3, VTA1, AJUBA,
ZCCHC2, ZNF440, TLE6, PKNOX2, SPRYD7, OR51S1, LILRB5, ZNF70, SAMTOR, PILRA, THBS3, C5, PDHB, MYO5A, SIGLEC6, IRF7, S100A6, KCNK1, ADCY8, PEDS1-UBE2V1, DNAJB5, CCDC163, IL22RA1, AZIN2, DMBX1,
ZNF467, ARHGEF4, GPR20, PKP2, RTL8B, FNDC10, CPEB3, TPSD1, AJM1, SGMS1, IGFBP6, ATG9B, VOPP1, EXOC6B, ARHGAP17, CERS6, ATP2B1, ITGA11, TRIM52, NLN, TRIP6, AGBL2, GGT5, ZNF556, RGS10,
LTC4S, MRPL18, CLDND1, CABLES2, ASTL, HNRNPK, PSME1, FAM177B, AHCYL2, DCUN1D3, MYO1F, RYR3, MIA3, PYCR3, TRIM67, JDP2, CYB561, ABHD14B, CRYZL1, AQP12A, NLRP2B, MAP3K3, MEF2D, CHST3, BCL6B,
LGR5, WDR25, WARS1, ISG15, KIF12, SPARC, CNNM4, DNPEP, PSMB8, BIK, UBE2J2, JSRP1, MKI67, FXYD3, SPTBN2, ZNF398, LONP1, SIGLEC11, ZNF83, CALM3, ZNF716, WIZ, SULT4A1, ELOA, POU4F3,
BRD3, COL5A3, TMEM178B, EPHB6, PARL, CTNNA1, RASA2, FUS, LNP1, HOMER2, PABPC1L2A, MAB21L2, PHKB, ZNF699, WNT10A, FAM110D, SPTSSB, INVS, PIGN, RELCH, TOP1, GALNT9, MRPL37, CCDC86, LRRC10B,
PCNT, PKM, MMACHC, KLHL1, DEGS2, SSH3, CYFIP2, STKLD1, TONSL, TEX35, RUFY2, TESK1, SPINDOC, BUB1B-PAK6, ABCD1, SYCE2, CISD2, SLC35E2B, CDK9, OGN, DNAJC13, NRTN, NPC1, COL13A1, CLDN3,
PTP4A2, TWIST2, GUCY1A2, LHX2, TMEM170B, NEDD4L, CYP2R1, PDE1B, SALL1, CGREF1, ZNF212, CS, TMEM263, FOXL3, SLC66A2, TSPAN2, SMURF2, SMIM7, UBE2L6, APRT, PAM16, RNF170, RPL22, LIME1, THPO,
CPA1, DR1, MICOS13, TMEM52, ZBTB20, CALHM1, YARS1, SBK1, SH3D19, HEXIM1, KHK, HOOK3, LRRC14B, PRXL2C, ZMIZ2, FAM86B2, PIAS3, ANKRD27, CFAP410, DEAF1, FLT4, ANGPTL8, XKR5, MLXIP, RASSF10,
BEX2, HNRNPH2, MEX3D, FBXO33, FCHO1, PTGR3, NUP155, HYI, CNTNAP5, SLC35G5, PARD6B, ZNF761, ZBTB26, NOG, NUP160, COPG2, DOK5, MLF2, ANKRD30BL, GOLIM4, CAND2, CHRNA3, COMTD1, GPR50, CEBPD,
FCER1G, DNAJB14, SUN5, TMEM68, ENTPD7, KCNC4, FST, F8A2, F8A1, DONSON, MAEA, LARP6, FBLN5, SMYD1, CROT, CARD9, CCDC69, H6PD, ANKRD52, CYP2A6, PADI2, STX1B, LRP1B, SLC10A3, MBNL3,
TRAPPC14, HMGCLL1, DENND2D, SLC25A1, JRKL, GATA3, ATF5, HYCC1, ENOPH1, FAM228A, GNB1, PATL1, SNX13, GPR12, ALDH9A1, FLOT1, LRRC15, FTCD, GNS, TBC1D30, MKNK2, MPHOSPH10, MCEE, CHRNB1, NAALADL1,
PHB2, EMG1, ING1, ARPC4-TTLL3, AMN1, SFRP2, SMIM8, DCAF5, TM9SF1, CCND2, SLC22A6, PDCD2, PRSS50, ASS1, PCDHA4, CATSPERG, PABPC1, GPRASP2, VANGL2, CDC42BPA, PLK5, KCNMB4, SH3BGRL3, SLC6A20, ANKRD30A,
APH1A, RO60, HSD17B8, CCDC183, IL11, HACD2, GOLT1A, ENTREP2, SLC2A7, S100A14, EEF1A2, STXBP6, CEND1, HAP1, ADAMTS19, FSCN1, CHST13, COL5A1, APCDD1L, SPAG11A, MAGEA6, MRTFB, TELO2, LY6G5C, TNFRSF21,
MYO18A, HRH2, SCRIB, SCN3B, SYS1, SCN4B, PROC, CPT2, LRRFIP1, NPAS3, PPP1R14D, SHOX2, UXS1, NALF2, PSMB3, LHFPL6, DSEL, RPS6KA4, ZFAND5, SLC26A2, ANP32A, CPNE4, TTC16, AMELY, XXYLT1,
ARHGDIG, PKP4, E2F2, YES1, SYNGR2, NUFIP1, GPALPP1, AIRE, TPTEP2-CSNK1E, REEP4, ENTPD5, BBOF1, ADPRS, RSBN1, THRA, APOBEC3G, TBC1D22A, AKR7A3, ABCC3, TMEM253, DTX3, PEX16, MOCOS, PPP1CA, CLIC3,
TMEM250, MT1X, RGS17, BICD1, SEBOX, DBNDD1, ASH1L, AMOT, ZNF567, ST14, CABP1, EIF3J, SPATA2L, KLHL35, DPYSL2, PNMA2, ZFP62, NEMP1, FMNL3, TNFRSF11A, BRWD3, LCE1D, OVOL1, C1QTNF4, PDLIM2,
POM121L12, KLHL42, TMEM276-ZFTRAF1, KRTAP10-8, ARHGAP9, ACTR5, TTC7A, SHFL, SDR42E2, RBCK1, ZNF322, SMIM38, BARX2, ENPP5, GARIN5A, SEZ6, PRUNE2, MCM6, STK38, CCDC136, PIAS1, TLCD2, BPNT2, PRDM8, GPR108
